Set: perinuclear endoplasmic reticulum
Species: Homo sapiens
Database: Harmonizome dataset GO Cellular Component Annotations 2015
Description: The portion of endoplasmic reticulum, the intracellular network of tubules and cisternae, that occurs near the nucleus. The lumen of the perinuclear endoplasmic reticulum is contiguous with the nuclear envelope lumen (also called perinuclear space), the region between the inner and outer nuclear membranes. (Gene Ontology, GO_0097038)
Link: http://amigo.geneontology.org/amigo/term/GO:0097038
Set type: cellular component

Genes (10):
- ADAM10 (ADAM metallopeptidase domain 10)
- CAPN2 (calpain 2)
- CYBA (cytochrome b-245 alpha chain)
- KCND3 (potassium voltage-gated channel subfamily D member 3)
- OSBPL3 (oxysterol binding protein like 3)
- OSBPL6 (oxysterol binding protein like 6)
- OSBPL7 (oxysterol binding protein like 7)
- SEC23IP (SEC23 interacting protein)
- SYT6 (synaptotagmin 6)
- TRIM13 (tripartite motif containing 13)
